# presynaptic active zone

Organism: Canis lupus familiaris
Source: Gene Ontology annotations
Aspect: cellular component
Evidence codes: IBA biological aspect of ancestor; IEA electronic annotation

A specialized region of the plasma membrane and cell cortex of a presynaptic neuron; encompasses a region of the plasma membrane where synaptic vesicles dock and fuse, and a specialized cortical cytoskeletal matrix.

Genes annotated directly (4):
- VPS11 (VPS11 core subunit of CORVET and HOPS complexes): is active in, IEA
- FZD3 (frizzled class receptor 3): colocalizes with, IEA
- PPFIA3 (PTPRF interacting protein alpha 3): is active in, IBA; IEA | located in, IEA
- PNISR (PNN interacting serine and arginine rich protein): is active in, IBA

Genes annotated directly: is active in, IBA | located in, IEA (6):
ARHGAP44, LOC483960, PPFIA1, PPFIA2, PPFIA4, PPFIBP2

Genes annotated directly: located in, IEA (11):
BSN, SV2A, DAO, SLC32A1, RAB3A, SYN1, GAD1, PPFIBP1, SYP, PCLO, EGFLAM

Further genes annotated to more specific terms (33):
ITGA3 ERC2 UNC13A ERC1 KCTD21 LPAR2 RIMS4 CTNNB1 UNC13B LRFN3 NRXN3 OTOF NTNG2 KCTD16 STX2 CACNA1D CDH2 KCTD12 CTNNA2 NRXN2 RIMS3 A0A8I3PXP0 KCTD8 UNC13C RIMS2
CPLX3 STX19 RIMS1 CACNA2D3 STX11 HCN1 CACNA1A STX1B

Identifier: GO:0048786
Synonyms: pre-synaptic active zone; presynaptic specialization
Parent terms: is a cellular anatomical structure; part of presynapse
Child terms with annotated genes: presynaptic active zone membrane (22); presynaptic active zone cytoplasmic component (15)
